microRNA set: histone H3-K4 methylation (GO:0051568)
Species: Mus musculus
Database: miEAA, GO Annotations indirect mature

microRNAs (44):
mmu-miR-466d-3p, mmu-miR-3082-5p, mmu-miR-5114, mmu-miR-665-3p, mmu-miR-706, mmu-miR-339-5p, mmu-miR-122-5p, mmu-miR-804, mmu-miR-466b-3p, mmu-miR-136-5p, mmu-miR-1264-3p, mmu-miR-466c-3p, mmu-miR-876-5p, mmu-miR-1199-5p, mmu-miR-181a-5p, mmu-miR-3475-3p, mmu-miR-466p-3p, mmu-miR-363-5p, mmu-miR-9-5p, mmu-miR-3065-5p, mmu-miR-466n-3p, mmu-miR-10a-5p, mmu-miR-669m-3p, mmu-miR-466e-3p, mmu-miR-466a-3p,
mmu-miR-467g, mmu-miR-5133, mmu-miR-10b-5p, mmu-miR-298-5p, mmu-miR-3961, mmu-miR-709, mmu-miR-30e-5p, mmu-miR-3062-5p, mmu-miR-324-3p, mmu-miR-466i-3p, mmu-miR-7b-5p, mmu-miR-5098, mmu-miR-5135, mmu-miR-1195, mmu-miR-3089-5p, mmu-miR-223-3p, mmu-miR-15a-5p, mmu-miR-546, mmu-miR-297b-3p
